NSC105808
Homo sapiens, Probes & Drugs

Targets (5):
- HKDC1 (hexokinase domain containing 1): biochemical pActivity 4.96
- NSD2 (nuclear receptor binding SET domain protein 2): biochemical pActivity 6.79
- S100A4 (S100 calcium binding protein A4): biochemical pActivity 4.8
- PAX8 (paired box 8): cellular pActivity 5.91
- TDP2 (tyrosyl-DNA phosphodiesterase 2): biochemical pActivity 5.58
